hypogonadotropic hypogonadism 6 with or without anosmia
Mus musculus, Alliance of Genome Resources disease annotations

A hypogonadotropic hypogonadism that is characterized by autosomal dominant inheritance and has material basis in heterozygous mutation in the FGF8 gene on chromosome 10q24, sometimes in association with mutation in another gene.

Identifier: DOID:0090086
Synonyms: FGF8-RELATED CONDITION; HH6
Parent terms: is a autosomal dominant disease; is a hypogonadotropic hypogonadism
Evidence codes: IEA electronic annotation

Associated genes (1):
- Fgf8 (fibroblast growth factor 8): implicated via orthology, IEA based on FGF8 (Hsa)
